GO term: adenylate cyclase-activating G protein-coupled bile acid receptor signaling pathway
Species: Canis lupus familiaris
Database: Gene Ontology annotations
Description: An adenylate cyclase-activating G protein-coupled receptor signaling pathway initiated by a ligand binding to a bile acid receptor on the surface of the target cell, and ending with the regulation of a downstream cellular process.
Identifier: GO:0038184
Parent terms: is a cell surface receptor signaling pathway; is a adenylate cyclase-activating G protein-coupled receptor signaling pathway; is a bile acid signaling pathway
Aspect: biological process
Evidence codes: IBA biological aspect of ancestor; IEA electronic annotation

Genes annotated directly (1):
- GPBAR1 (G protein-coupled bile acid receptor 1): involved in, IBA; IEA
